Organism: Homo sapiens
Source: Harmonizome dataset GeneRIF Biological Term Annotations
Set type: biological term
Association: gene-biological term associations from literature-supported statements describing functions of genes
Measurement: association by literature curation

Genes (15):
CFTR ATP2A2 TMBIM6 ABCC1 LEPR SLC10A1 SCNN1A TMBIM4 ABCG2 CLN6 RAET1E TRPV1 PTGS2 PLN KCNMB2

Gene set: membranespanning
